# NONHSAG051481

Organism: Homo sapiens
Source: miEAA, NPInter mature

microRNAs (4):
hsa-miR-296-3p, hsa-miR-431-5p, hsa-miR-486-3p, hsa-miR-874-3p
